Gene list: s100a11
Organism: Homo sapiens
Source: Harmonizome dataset GeneRIF Biological Term Annotations
Set type: biological term
Association: gene-biological term associations from literature-supported statements describing functions of genes
Measurement: association by literature curation
S100 calcium binding protein A11. The protein encoded by this gene is a member of the S100 family of proteins containing 2 EF-hand calcium-binding motifs. S100 proteins are localized in the cytoplasm and/or nucleus of a wide range of cells, and involved in the regulation of a number of cellular processes such as cell cycle progression and differentiation. S100 genes include at least 13 members which are located as a cluster on chromosome 1q21. This protein may function in motility, invasion, and tubulin polymerization. Chromosomal rearrangements and altered expression of this gene have been implicated in tumor metastasis. [provided by RefSeq, Jul 2008] (NCBI Entrez Gene Database, 6282)

Genes (19):
ANXA1, AQP9, CDKN1A, CFL1, DEFB103B, EGFR, FLG, FXYD3, GSTM3, IL10RB, IL13, IL4, NUCLEOLIN, PRDX2, RAD54B, S100A1, S100A11, S100B, STAT3
